Organism: Homo sapiens
Source: Enrichr library Rare Diseases GeneRIF Gene Lists
Set type: genes associated with a disease
Resource: https://www.ncbi.nlm.nih.gov/gene/about-generif

Genes (38):
ANK2, ATP1A1, ATP1A2, ATP1A3, ATP2C2, CACNA1A, CACNA1E, CACNB2, CACNB4, CALCA, CASZ1, CAV1, CD70, CLIC5, FASLG, GNAI2, KCNB2, KCNE2, KCNJ10, KCNJ9, KCNK12, KCNK18, KCNK2, KCNN3, KCNQ3,
KCNS3, MGR1, NFIX, NOTCH3, PMM2, PNKD, PRRT2, SCN1A, SCN5A, SCN9A, SLC1A3, SLC2A1, STX1A

Gene list: Hemiplegic migraine
